# FMN transmembrane transporter activity

Organism: Mus musculus
Source: Gene Ontology annotations
Aspect: molecular function
Evidence codes: IBA biological aspect of ancestor; IEA electronic annotation; ISO sequence orthology; ISS sequence or structural similarity

Enables the directed movement of flavine mononucleotide (FMN) from one side of a membrane to the other.

Genes annotated directly (1):
- Slc25a17 (solute carrier family 25 (mitochondrial carrier, peroxisomal membrane protein), member 17): enables, ISS; IBA; IEA; ISO

Identifier: GO:0044610
Synonyms: flavine mononucleotide transmembrane transporter activity
Parent terms: is a nucleotide transmembrane transporter activity; is a carbohydrate derivative transmembrane transporter activity
